Organism: Rattus norvegicus
Source: miEAA, miRWalk GO mature

microRNAs (1):
rno-let-7d-5p

microRNA set: GO0042421 norepinephrine biosynthetic process
